GO term: allantoinase activity
Species: Candida albicans SC5314
Database: Gene Ontology annotations
Description: Catalysis of the reaction: allantoin + H2O = allantoate.
Identifier: GO:0004038
Parent terms: is a hydrolase activity, acting on carbon-nitrogen (but not peptide) bonds, in cyclic amides
Aspect: molecular function
Evidence codes: IBA biological aspect of ancestor

Genes annotated directly (1):
- DAL1 (allantoinase): enables, IBA
